Organism: Caenorhabditis elegans
Source: Gene Ontology annotations
Aspect: molecular function
Evidence codes: IBA biological aspect of ancestor

Genes annotated directly (1):
- daf-9 (3-ketosteroid oxygenase;Cytochrome P450): enables, IBA

GO term: steroid hydroxylase activity
Catalysis of the formation of a hydroxyl group on a steroid by incorporation of oxygen from O2.
Identifier: GO:0008395
Synonyms: steroid monooxygenase activity
Parent terms: is a monooxygenase activity
